Organism: Homo sapiens
Source: ChEA3 tissue library, upper GI
Content: genes co-expressed with the factor in samples of this tissue

Co-expressed genes (300):
KRT90P, RP11-1084J3.1, NRBF2P3, KRTAP5-7, NF1P9, SPDYE22P, EEF1DP4, C11orf21, TRMT112P6, PAICSP4, ACSM4, PPIAP31, SPMIP3, SERPINI1, RP11-453D16.2, HADHAP1, HMBS, RHAG, RP11-32P22.1, GAPDHP76, CR1L, AC002543.2, CICP11, TMPRSS9, C2orf15,
GNGT2, DMRT2, NTAN1P3, EPB42, HBBP1, BPIFC, PHOSPHO1, YPEL4, KLF1, ALAS2, RUNDC3A, SLC25A39, ALOX12P2, GYPA, AMY1A, TSPAN32, HBQ1, TMCC2, RP11-266L9.1, TENT5C, PLEK2, LPIN2, GCM1, ARL4A, SELENBP1,
AHSP, TRIM60P18, RAB2B, TRIM58, RP11-428L21.2, RP11-195F19.5, USP9YP4, SLC25A37, ARG1, FECH, FAM217A, ANKRD26P1, KCNJ10, GLRX5, HPS1, C9orf78, LYL1, KEL, CYP4X1, ANKRD55, GYPB, ATG4A, RP11-341D18.2, FGFR1OP2, TCL1A,
AMY1B, MPP1, RPL21P122, BLVRB, BCL2L1, SECISBP2, ATP13A5, OAZ1, R3HDM4, BPGM, OSBP2, SCN2B, GMPR, TMEM14B, MAP1LC3B, CCNDBP1, FBXW4P1, GGNBP1, MED16, PSMF1, CTD-2319I12.10, NDEL1, HBM, SLC18A1, NEIL2,
SEC14L3, RP11-74M13.4, TEC, MRPS35, GJA9, NT5DC4, RARRES1, CD177, DCUN1D1, FABP7, MIMS2, ZNF451, NARF, GAPDHP1, NCOA4, GUK1, RNF123, PLIN5, CPEB4, H2BC11, MSMO1, ARL13B, TRPV2, TRPC6, TCP11L2,
RAP2C, SLC2A1, METTL21EP, PPME1, TMX3, FAM181B, SLC4A1, CASP16P, CA13, PLA2G2C, CHST11, ELOF1, GCKR, RP11-252A24.2, CCNB3P1, GTF2B, CDKN2D, KCNK5, COG2, POM121L1P, ISCU, GYPC, PRRX1, TMEM9B, HEMGN,
IQCF3, PPP2R5B, PDCD10, TESC, CWC22, ANKFY1, RNF11, MYO18A, GAB4, RSAD2, FOXO4, CHID1, SPHAR, E2F2, FLCN, PIM1, COX4I2, RP11-793K1.1, AKR1B15, CTB-33G10.1, LHPP, SEC62, UBB, ZBTB8A, FBXO36,
HSPB2, DYRK3, ATP1A4, FBXO44, DNAJC27, TTLL2, RP11-242C24.2, SEC14L1, MOSPD1, HSPB2-C11orf52, MIEN1, RP11-648O15.1, DNAAF6, WDR26, CCDC144BP, ZNF556, MYL4, DCK, RIPOR3, KB-1980E6.2, MORC3, NFE2, SLC25A19, PCGF5, RNF187,
SEPTIN7P2, MLANA, ATG14, POU3F1, CYP2B7P, SPTB, SDS, HBB, CDKL2, GPR146, MAP4K3, TANK, RAD23A, ASCC2, ERMAP, NUGGC, ANO8, SERBP1P1, NAP1L6P, AL049794.1, ACP1, BSG, MARF1, CHSY1, ARL11,
DPM2, RP11-147I3.1, CCDC62, SLC7A9, EIF5, FBXO28, PNP, UBE2K, NUFIP2, ZNF746, USP15, CHMP5, RAP1GAP, ADIPOR1, RP11-56B16.2, IL18R1, SLC7A6, SLC19A1, ZIM3, RP11-327P2.7, SNX29, CALCOCO1, ANK1, KMT5A, ZNF8,
R3HDM1, HBP1, B3GALNT2, RPL7P24, SPTA1, SRSF8, PPP1R1C, SDE2, PTGES3, GLUD1P2, ZNF439, CISD2, RBM14-RBM4, CD58, PATE2, M1AP, DPCD, TRMO, MARCHF8, H3C10, CCNT1, KIAA1586, RIOK3, MTMR12, DDI2,
ZNF44, POLR3B, GADD45GIP1, POU5F1, GFUS, SOD1, TRIM39, POLD4, CNPPD1, HTRA2, AC004824.1, AC004824.2, ERFE, HPCAL1, CEP19, SLC31A1, RP11-144C15.2, LY6K, PSMB4, HRH4, DCAF12, SERTAD4BP, TMEM63B, PGS1, RBX1

Transcription factor: PRDM13 (PR/SET domain 13)
